# N-(3-(Meththio)phenyl)-2-picolinamide

Organism: Homo sapiens
Source: Probes & Drugs

Targets (4):
- RAB9A (RAB9A, member RAS oncogene family): biochemical pActivity 5.4
- GRM4 (glutamate metabotropic receptor 4): cellular pActivity 8.31
- NPC1 (NPC intracellular cholesterol transporter 1): biochemical pActivity 5.25
- SMN1 (survival of motor neuron 1, telomeric): biochemical pActivity 8.0
